# viral protein processing (GO:0019082)

Organism: Homo sapiens
Source: miEAA, GO Annotations indirect mature

microRNAs (584):
hsa-let-7a-3p, hsa-let-7a-5p, hsa-let-7b-3p, hsa-let-7b-5p, hsa-let-7c-5p, hsa-let-7d-5p, hsa-let-7e-5p, hsa-let-7f-1-3p, hsa-let-7f-2-3p, hsa-let-7f-5p, hsa-let-7g-5p, hsa-let-7i-5p, hsa-miR-1-3p, hsa-miR-103a-3p, hsa-miR-106a-3p, hsa-miR-106a-5p, hsa-miR-106b-5p, hsa-miR-107, hsa-miR-10a-5p, hsa-miR-1185-1-3p, hsa-miR-1185-2-3p, hsa-miR-122-5p, hsa-miR-1224-3p, hsa-miR-1228-3p, hsa-miR-1233-5p,
hsa-miR-1234-3p, hsa-miR-1236-3p, hsa-miR-1238-5p, hsa-miR-124-3p, hsa-miR-1244, hsa-miR-1246, hsa-miR-1248, hsa-miR-1249-5p, hsa-miR-1252-5p, hsa-miR-1253, hsa-miR-125b-5p, hsa-miR-1267, hsa-miR-1269a, hsa-miR-1269b, hsa-miR-1273h-5p, hsa-miR-1277-5p, hsa-miR-1278, hsa-miR-128-3p, hsa-miR-1281, hsa-miR-1283, hsa-miR-1285-3p, hsa-miR-1287-3p, hsa-miR-129-1-3p, hsa-miR-129-5p, hsa-miR-1292-3p,
hsa-miR-1297, hsa-miR-1299, hsa-miR-1304-3p, hsa-miR-1305, hsa-miR-1307-3p, hsa-miR-130a-5p, hsa-miR-132-3p, hsa-miR-136-3p, hsa-miR-136-5p, hsa-miR-137-3p, hsa-miR-140-3p, hsa-miR-140-5p, hsa-miR-141-5p, hsa-miR-143-5p, hsa-miR-146a-3p, hsa-miR-1470, hsa-miR-148a-3p, hsa-miR-148b-3p, hsa-miR-149-3p, hsa-miR-149-5p, hsa-miR-152-3p, hsa-miR-153-3p, hsa-miR-155-5p, hsa-miR-15a-5p, hsa-miR-15b-5p,
hsa-miR-16-5p, hsa-miR-17-5p, hsa-miR-181a-5p, hsa-miR-181b-5p, hsa-miR-181c-5p, hsa-miR-181d-5p, hsa-miR-182-5p, hsa-miR-1827, hsa-miR-183-5p, hsa-miR-185-5p, hsa-miR-186-3p, hsa-miR-186-5p, hsa-miR-187-5p, hsa-miR-188-3p, hsa-miR-18a-3p, hsa-miR-18a-5p, hsa-miR-1909-3p, hsa-miR-190a-3p, hsa-miR-1910-3p, hsa-miR-1910-5p, hsa-miR-1913, hsa-miR-192-3p, hsa-miR-192-5p, hsa-miR-193b-3p, hsa-miR-193b-5p,
hsa-miR-195-5p, hsa-miR-196a-5p, hsa-miR-197-5p, hsa-miR-1976, hsa-miR-199a-3p, hsa-miR-199a-5p, hsa-miR-199b-3p, hsa-miR-202-3p, hsa-miR-203a-3p, hsa-miR-204-5p, hsa-miR-205-3p, hsa-miR-20a-5p, hsa-miR-20b-5p, hsa-miR-21-5p, hsa-miR-211-5p, hsa-miR-215-5p, hsa-miR-216a-3p, hsa-miR-218-5p, hsa-miR-219b-5p, hsa-miR-222-3p, hsa-miR-224-3p, hsa-miR-224-5p, hsa-miR-2355-5p, hsa-miR-23a-3p, hsa-miR-23b-3p,
hsa-miR-23c, hsa-miR-24-3p, hsa-miR-25-3p, hsa-miR-2682-3p, hsa-miR-26a-1-3p, hsa-miR-26a-5p, hsa-miR-26b-5p, hsa-miR-27a-3p, hsa-miR-29a-3p, hsa-miR-29a-5p, hsa-miR-29b-2-5p, hsa-miR-29b-3p, hsa-miR-300, hsa-miR-302a-3p, hsa-miR-302b-3p, hsa-miR-302c-3p, hsa-miR-302d-3p, hsa-miR-302e, hsa-miR-3065-3p, hsa-miR-30a-5p, hsa-miR-30b-3p, hsa-miR-30b-5p, hsa-miR-30c-5p, hsa-miR-30d-5p, hsa-miR-30e-5p,
hsa-miR-3121-3p, hsa-miR-3121-5p, hsa-miR-3123, hsa-miR-3129-5p, hsa-miR-3132, hsa-miR-3135a, hsa-miR-3135b, hsa-miR-3145-5p, hsa-miR-3149, hsa-miR-3153, hsa-miR-3155a, hsa-miR-3155b, hsa-miR-3156-5p, hsa-miR-3160-5p, hsa-miR-3170, hsa-miR-3185, hsa-miR-3187-3p, hsa-miR-3187-5p, hsa-miR-3190-3p, hsa-miR-3194-3p, hsa-miR-32-5p, hsa-miR-320a-3p, hsa-miR-323a-3p, hsa-miR-324-3p, hsa-miR-328-5p,
hsa-miR-329-3p, hsa-miR-331-3p, hsa-miR-335-3p, hsa-miR-335-5p, hsa-miR-33a-3p, hsa-miR-342-3p, hsa-miR-346, hsa-miR-34a-5p, hsa-miR-3606-3p, hsa-miR-3612, hsa-miR-3613-3p, hsa-miR-3614-3p, hsa-miR-3616-5p, hsa-miR-3617-5p, hsa-miR-362-3p, hsa-miR-3622a-5p, hsa-miR-363-3p, hsa-miR-363-5p, hsa-miR-3650, hsa-miR-3652, hsa-miR-3658, hsa-miR-3664-5p, hsa-miR-3667-3p, hsa-miR-367-3p, hsa-miR-367-5p,
hsa-miR-3674, hsa-miR-3679-3p, hsa-miR-3680-5p, hsa-miR-3681-3p, hsa-miR-3685, hsa-miR-3688-3p, hsa-miR-3689a-3p, hsa-miR-3689b-3p, hsa-miR-3689c, hsa-miR-3689d, hsa-miR-369-3p, hsa-miR-370-3p, hsa-miR-3714, hsa-miR-372-3p, hsa-miR-373-3p, hsa-miR-374a-5p, hsa-miR-374b-5p, hsa-miR-374c-5p, hsa-miR-376a-2-5p, hsa-miR-376a-5p, hsa-miR-377-3p, hsa-miR-377-5p, hsa-miR-378a-5p, hsa-miR-381-3p, hsa-miR-383-3p,
hsa-miR-384, hsa-miR-3910, hsa-miR-3914, hsa-miR-3924, hsa-miR-3925-3p, hsa-miR-3925-5p, hsa-miR-3941, hsa-miR-3942-3p, hsa-miR-3943, hsa-miR-3973, hsa-miR-3978, hsa-miR-409-3p, hsa-miR-409-5p, hsa-miR-410-3p, hsa-miR-421, hsa-miR-423-3p, hsa-miR-424-5p, hsa-miR-425-5p, hsa-miR-4253, hsa-miR-4262, hsa-miR-4272, hsa-miR-4279, hsa-miR-4284, hsa-miR-4286, hsa-miR-4292,
hsa-miR-431-5p, hsa-miR-432-5p, hsa-miR-4323, hsa-miR-4422, hsa-miR-4423-3p, hsa-miR-4423-5p, hsa-miR-4427, hsa-miR-4430, hsa-miR-4434, hsa-miR-4438, hsa-miR-4446-5p, hsa-miR-4458, hsa-miR-4465, hsa-miR-4481, hsa-miR-4482-3p, hsa-miR-4493, hsa-miR-4500, hsa-miR-4505, hsa-miR-4516, hsa-miR-451b, hsa-miR-4520-2-3p, hsa-miR-4521, hsa-miR-4524a-5p, hsa-miR-4524b-5p, hsa-miR-4529-3p,
hsa-miR-4529-5p, hsa-miR-455-3p, hsa-miR-4633-5p, hsa-miR-4635, hsa-miR-4638-5p, hsa-miR-4639-3p, hsa-miR-4640-5p, hsa-miR-4643, hsa-miR-4651, hsa-miR-4666a-3p, hsa-miR-4666a-5p, hsa-miR-4667-3p, hsa-miR-4668-3p, hsa-miR-4670-3p, hsa-miR-4671-3p, hsa-miR-4688, hsa-miR-4690-3p, hsa-miR-4694-3p, hsa-miR-4695-5p, hsa-miR-4697-3p, hsa-miR-4701-5p, hsa-miR-4704-3p, hsa-miR-4704-5p, hsa-miR-4709-5p, hsa-miR-4719,
hsa-miR-4726-5p, hsa-miR-4728-3p, hsa-miR-4728-5p, hsa-miR-4731-3p, hsa-miR-4732-5p, hsa-miR-4738-5p, hsa-miR-4745-5p, hsa-miR-4753-3p, hsa-miR-4755-5p, hsa-miR-4757-5p, hsa-miR-4758-5p, hsa-miR-4760-5p, hsa-miR-4766-5p, hsa-miR-4768-5p, hsa-miR-4772-3p, hsa-miR-4779, hsa-miR-4782-5p, hsa-miR-4789-3p, hsa-miR-4789-5p, hsa-miR-4794, hsa-miR-4797-5p, hsa-miR-4801, hsa-miR-484, hsa-miR-485-3p, hsa-miR-490-3p,
hsa-miR-491-3p, hsa-miR-492, hsa-miR-496, hsa-miR-497-5p, hsa-miR-5001-3p, hsa-miR-5004-3p, hsa-miR-5006-3p, hsa-miR-5009-3p, hsa-miR-5009-5p, hsa-miR-500a-5p, hsa-miR-501-5p, hsa-miR-5011-5p, hsa-miR-502-3p, hsa-miR-503-5p, hsa-miR-504-3p, hsa-miR-505-3p, hsa-miR-506-3p, hsa-miR-5087, hsa-miR-5093, hsa-miR-512-3p, hsa-miR-513a-3p, hsa-miR-513c-3p, hsa-miR-515-5p, hsa-miR-516b-5p, hsa-miR-5189-3p,
hsa-miR-5189-5p, hsa-miR-5193, hsa-miR-519a-3p, hsa-miR-519b-3p, hsa-miR-519c-3p, hsa-miR-519d-3p, hsa-miR-519e-5p, hsa-miR-520a-3p, hsa-miR-520b-3p, hsa-miR-520c-3p, hsa-miR-520d-3p, hsa-miR-520e-3p, hsa-miR-520f-3p, hsa-miR-522-3p, hsa-miR-526b-3p, hsa-miR-526b-5p, hsa-miR-532-5p, hsa-miR-539-3p, hsa-miR-548a-5p, hsa-miR-548ab, hsa-miR-548ad-5p, hsa-miR-548ae-5p, hsa-miR-548ak, hsa-miR-548am-5p, hsa-miR-548ap-5p,
hsa-miR-548aq-5p, hsa-miR-548ar-5p, hsa-miR-548as-5p, hsa-miR-548au-5p, hsa-miR-548av-5p, hsa-miR-548ay-5p, hsa-miR-548az-5p, hsa-miR-548b-5p, hsa-miR-548bb-5p, hsa-miR-548c-3p, hsa-miR-548c-5p, hsa-miR-548d-5p, hsa-miR-548e-5p, hsa-miR-548h-5p, hsa-miR-548i, hsa-miR-548j-5p, hsa-miR-548k, hsa-miR-548l, hsa-miR-548o-5p, hsa-miR-548t-5p, hsa-miR-548w, hsa-miR-548y, hsa-miR-5581-3p, hsa-miR-5582-5p, hsa-miR-5584-5p,
hsa-miR-5585-3p, hsa-miR-559, hsa-miR-564, hsa-miR-5681a, hsa-miR-5683, hsa-miR-5685, hsa-miR-5690, hsa-miR-5691, hsa-miR-5692a, hsa-miR-5692b, hsa-miR-5692c, hsa-miR-5693, hsa-miR-5697, hsa-miR-5698, hsa-miR-570-3p, hsa-miR-5703, hsa-miR-5706, hsa-miR-573, hsa-miR-574-3p, hsa-miR-576-3p, hsa-miR-577, hsa-miR-5787, hsa-miR-590-3p, hsa-miR-596, hsa-miR-603,
hsa-miR-605-3p, hsa-miR-6069, hsa-miR-607, hsa-miR-6072, hsa-miR-6076, hsa-miR-6077, hsa-miR-608, hsa-miR-6083, hsa-miR-6086, hsa-miR-6089, hsa-miR-612, hsa-miR-6126, hsa-miR-6128, hsa-miR-6132, hsa-miR-615-3p, hsa-miR-616-5p, hsa-miR-623, hsa-miR-627-5p, hsa-miR-629-3p, hsa-miR-636, hsa-miR-637, hsa-miR-641, hsa-miR-642a-5p, hsa-miR-646, hsa-miR-6499-3p,
hsa-miR-650, hsa-miR-6501-5p, hsa-miR-6505-3p, hsa-miR-6508-3p, hsa-miR-6511a-3p, hsa-miR-6511a-5p, hsa-miR-6511b-3p, hsa-miR-6511b-5p, hsa-miR-6515-3p, hsa-miR-6516-5p, hsa-miR-652-3p, hsa-miR-655-3p, hsa-miR-656-3p, hsa-miR-660-3p, hsa-miR-664a-5p, hsa-miR-665, hsa-miR-6721-5p, hsa-miR-6722-3p, hsa-miR-6731-5p, hsa-miR-6733-5p, hsa-miR-6738-3p, hsa-miR-6739-5p, hsa-miR-6741-3p, hsa-miR-6742-5p, hsa-miR-6743-5p,
hsa-miR-6744-3p, hsa-miR-6745, hsa-miR-6752-5p, hsa-miR-6756-5p, hsa-miR-6758-5p, hsa-miR-6760-5p, hsa-miR-6765-3p, hsa-miR-6766-5p, hsa-miR-6768-5p, hsa-miR-6769a-3p, hsa-miR-6778-5p, hsa-miR-6779-5p, hsa-miR-6780a-5p, hsa-miR-6781-3p, hsa-miR-6783-5p, hsa-miR-6785-5p, hsa-miR-6787-3p, hsa-miR-6791-3p, hsa-miR-6791-5p, hsa-miR-6794-3p, hsa-miR-6795-5p, hsa-miR-6797-3p, hsa-miR-6797-5p, hsa-miR-6799-5p, hsa-miR-6804-5p,
hsa-miR-6805-3p, hsa-miR-6805-5p, hsa-miR-6809-3p, hsa-miR-6811-5p, hsa-miR-6823-5p, hsa-miR-6825-5p, hsa-miR-6829-3p, hsa-miR-6832-3p, hsa-miR-6832-5p, hsa-miR-6833-3p, hsa-miR-6835-3p, hsa-miR-6836-5p, hsa-miR-6838-5p, hsa-miR-6842-5p, hsa-miR-6845-3p, hsa-miR-6851-5p, hsa-miR-6852-5p, hsa-miR-6855-5p, hsa-miR-6856-5p, hsa-miR-6860, hsa-miR-6862-5p, hsa-miR-6872-3p, hsa-miR-6873-3p, hsa-miR-6878-5p, hsa-miR-6880-5p,
hsa-miR-6881-3p, hsa-miR-6883-5p, hsa-miR-6885-5p, hsa-miR-6886-3p, hsa-miR-6887-5p, hsa-miR-6890-3p, hsa-miR-6891-3p, hsa-miR-6891-5p, hsa-miR-6893-3p, hsa-miR-6894-5p, hsa-miR-7-5p, hsa-miR-7106-5p, hsa-miR-7107-5p, hsa-miR-7109-5p, hsa-miR-7110-5p, hsa-miR-7154-3p, hsa-miR-7159-3p, hsa-miR-7159-5p, hsa-miR-7161-3p, hsa-miR-744-3p, hsa-miR-744-5p, hsa-miR-760, hsa-miR-765, hsa-miR-766-3p, hsa-miR-766-5p,
hsa-miR-769-5p, hsa-miR-7847-3p, hsa-miR-7850-5p, hsa-miR-7851-3p, hsa-miR-8054, hsa-miR-8058, hsa-miR-8061, hsa-miR-8064, hsa-miR-8069, hsa-miR-8075, hsa-miR-8081, hsa-miR-8085, hsa-miR-8485, hsa-miR-875-3p, hsa-miR-877-3p, hsa-miR-891a-3p, hsa-miR-9-5p, hsa-miR-922, hsa-miR-924, hsa-miR-92a-2-5p, hsa-miR-92a-3p, hsa-miR-92b-3p, hsa-miR-93-3p, hsa-miR-93-5p, hsa-miR-935,
hsa-miR-937-5p, hsa-miR-938, hsa-miR-939-3p, hsa-miR-942-5p, hsa-miR-95-3p, hsa-miR-96-5p, hsa-miR-98-3p, hsa-miR-98-5p, hsa-miR-99b-3p
